Organism: Homo sapiens
Source: Harmonizome dataset HuBMAP ASCT+B Augmented with RNA-seq Coexpression
Set type: cell type
Association: gene-cell type associations from curated genetic association studies
Measurement: association by various assays and literature curation

Genes (9):
- NEFL (neurofilament light chain)
- NEFM (neurofilament medium chain)
- POU4F1 (POU class 4 homeobox 1)
- POU4F2 (POU class 4 homeobox 2)
- POU4F3 (POU class 4 homeobox 3)
- RBPMS (RNA binding protein, mRNA processing factor)
- SLC17A6 (solute carrier family 17 member 6)
- SNCG (synuclein gamma)
- THY1 (Thy-1 cell surface antigen)

Gene list: Eye_CT2_Ganglion cell
